Organism: Homo sapiens
Source: Comparative Toxicogenomics Database

Marker or mechanism genes (23):
- ALOX5 (arachidonate 5-lipoxygenase): PMID 16502481
- APOA1 (apolipoprotein A1): PMID 21055120
- APOC2 (apolipoprotein C2): PMID 21055120
- APOC3 (apolipoprotein C3): PMID 21055120
- C4B (complement C4B (Chido/Rodgers blood group)): PMID 21055120
- CYP1A1 (cytochrome P450 family 1 subfamily A member 1): PMID 19351467
- CYP2E1 (cytochrome P450 family 2 subfamily E member 1): PMID 19351467
- FCER1A (Fc epsilon receptor Ia): PMID 16502481
- HLA-B (major histocompatibility complex, class I, B): PMID 19712599, 29370880
- HLA-DPB1 (major histocompatibility complex, class II, DP beta 1): PMID 16502481
- HLA-DQB1 (major histocompatibility complex, class II, DQ beta 1): PMID 16502481
- IFNG (interferon gamma): PMID 31150805
- IL17A (interleukin 17A): PMID 31150805
- IL18 (interleukin 18): PMID 18204966
- IL2 (interleukin 2): PMID 31150805
- IL4 (interleukin 4): PMID 19351467
- KNG1 (kininogen 1): PMID 1371395, 3034372
- MPO (myeloperoxidase): PMID 18204966
- MTHFR (methylenetetrahydrofolate reductase): PMID 14723717
- RELA (RELA proto-oncogene, NF-kB subunit): PMID 31150805
- TAC1 (tachykinin precursor 1): PMID 1371395
- TNF (tumor necrosis factor): PMID 31150805
- TTR (transthyretin): PMID 21055120

Therapeutic target genes (1):
- KNG1 (kininogen 1): PMID 1371395, 3034372

Disease: Drug Eruptions
Identifier: MESH:D003875
